GO term: microtubule nucleation
Species: Schizosaccharomyces pombe
Database: Gene Ontology annotations
Description: The process in which tubulin alpha-beta heterodimers begin aggregation to form an oligomeric tubulin structure (a microtubule seed). Microtubule nucleation is the initiating step in the formation of a microtubule in the absence of any existing microtubules ('de novo' microtubule formation).
Identifier: GO:0007020
Parent terms: is a microtubule cytoskeleton organization; part of microtubule polymerization
Child terms with annotated genes: microtubule nucleation by microtubule organizing center (7)
Aspect: biological process
Evidence codes: IBA biological aspect of ancestor; IC inferred by curator; IEA electronic annotation; IMP mutant phenotype

Genes annotated directly (6):
- gfh1 (gamma tubulin complex GCP4 subunit Gfh1): involved in, IBA; IEA
- gtb1 (gamma-tubulin): involved in, IMP PMID:10749926; IEA; IBA
- alp16 (gamma tubulin complex GCP6 subunit Alp16): involved in, IEA; IBA
- mod21 (gamma tubulin complex GCP5 subunit Mod21): involved in, IBA
- alp6 (gamma tubulin complex GCP3 subunit Alp6): involved in, IC PMID:11080156; IEA
- alp4 (gamma tubulin complex GCP2 subunit Alp4): involved in, IC PMID:11080156; IEA

Further genes annotated to more specific terms (4):
alp14 alp7 mto1 mzt1
